microRNA set: DEFB104A
Species: Homo sapiens
Database: miEAA, miRTarBase mature

microRNAs (1):
hsa-miR-335-5p
